# GO0043130 ubiquitin binding

Organism: Mus musculus
Source: miEAA, miRWalk GO mature

microRNAs (19):
mmu-miR-124-3p, mmu-miR-136-5p, mmu-miR-140-5p, mmu-miR-149-5p, mmu-miR-150-5p, mmu-miR-15a-5p, mmu-miR-181a-5p, mmu-miR-23b-3p, mmu-miR-24-3p, mmu-miR-27b-3p, mmu-miR-301b-3p, mmu-miR-30e-5p, mmu-miR-324-3p, mmu-miR-340-5p, mmu-miR-362-5p, mmu-miR-541-5p, mmu-miR-758-3p, mmu-miR-7b-5p, mmu-miR-9-5p
